# PRKD1 (protein kinase D1)

Organism: Homo sapiens
Source: KEA3, STRING library
Content: functional partners from STRING

Associated proteins (873):
A1BG-AS1, AAAS, AASDHPPT, ABL1, ABO, ACBD3, ACE, ACOXL, ACSL1, ACTB, ACTC1, ACTR2, ADAMTSL1, ADAMTSL3, ADAP1, ADCY3, ADCY5, ADCY6, ADCY7, ADCY8, ADGRG7, ADRA1A, ADRA1B, ADRA1D, ADRA2A,
ADRA2B, ADRA2C, ADRB1, ADRB2, ADRB3, AGPAT3, AGT, AGTPBP1, AGTR1, AHCYL1, AK1, AKAP1, AKAP10, AKAP11, AKAP12, AKAP13, AKAP5, AKAP6, AKAP7, AKAP9, AKT1, ALB, ALDH7A1, AMOTL2, ANK2,
ANKRD2, ANKS6, ANO4, ANXA5, AP1M1, APBB1IP, APOE, APP, AQP2, AQP9, AR, ARF1, ARF3, ARF4, ARF6, ARFGAP3, ARFIP1, ARFIP2, ARHGAP1, ARHGAP21, ARHGAP35, ARHGEF11, ARHGEF18, ARHGEF25, ARHGEF28,
ARL13A, ARL13B, ARMC5, ARMH3, ARPC1A, ARRB1, ARRB2, ASS1, ATF1, ATF2, ATF4, ATF6B, ATM, ATP10B, ATP2A1, ATP2A2, ATP7A, ATP7B, AVP, AVPR2, BABAM1, BAD, BBS1, BBS2, BBS4,
BBS7, BCAR1, BCL2L1, BCL2L11, BDNF, BECN1, BICC1, BMP2, BTK, BUB1B, C1QBP, C1RL, CABIN1, CACNA1C, CACNG1, CADM2, CALM1, CALM2, CALM3, CAMTA1, CAMTA2, CANX, CAPN3, CARD11, CASP1,
CASP10, CASP3, CASP7, CASP8, CASP9, CAV1, CAV3, CBL, CCDC171, CCDC59, CCK, CCKBR, CCL2, CCL28, CCN2, CCNA2, CCND1, CD63, CDC42, CDC42BPA, CDC7, CDH1, CDH17, CDH2, CDH5,
CDKN1A, CDKN1B, CDKN2A, CDKN3, CEP290, CERT1, CETP, CFL1, CFL2, CFTR, CHKA, CHRM2, CHRNA2, CHRNA5, CHRNB4, CLDN18, CLINT1, CMTM5, COL11A2, COL5A1, COPS2, COPS4, COPS5, COPS7A, COPS8,
CP, CREB1, CREB3, CREB3L1, CREB3L2, CREB3L3, CREB3L4, CREB5, CREBBP, CRK, CRTAP, CSRP3, CTBP1, CTNNB1, CTNND1, CTTN, CXCL8, CYCS, CYP11A1, CYP11B1, CYP11B2, CYP21A2, CYP2B6, CYP7B1, CYS1,
DAGLA, DAP, DAPK1, DCDC2, DECR1, DENND2B, DGKA, DGKB, DGKK, DGKQ, DGKZ, DLC1, DLG4, DNAAF2, DNAAF4, DNAJC14, DNAJC27, DNM1, DNM2, DRD2, DSP, DVL1, DZIP1L, EDN1, EDNRA,
EGF, EGFR, EGR1, ENAH, EP300, EPAS1, EPO, EPS15, ESR1, ETFA, ETFB, ETFDH, ETV5, EVA1C, EVL, EZR, F11R, FAIM2, FANCL, FAU, FBXL7, FBXO11, FBXO28, FFAR1, FFAR2,
FGF2, FHL2, FLNA, FMR1, FN1, FOS, FOXG1, FOXO1, FOXO3, FTO, FUCA1, FURIN, FXYD1, FYB1, GANAB, GAPDH, GAST, GATA1, GATA4, GBA1, GCG, GIPR, GIT1, GLA, GLI2,
GLI3, GLO1, GNA12, GNAI1, GNAI2, GNAS, GNB5, GNG12, GNPDA2, GOLGA2, GOLGA4, GOLGB1, GOLPH3, GORASP1, GORASP2, GPNMB, GPR15, GPRC5B, GPSM1, GRAP2, GRB2, GRIA1, GRID1, GRIN2B, GRIP1,
GRK2, GRK5, GRP, GTF3A, GZMB, H2BC1, H3-7, HBA1, HBA2, HDAC1, HDAC10, HDAC11, HDAC2, HDAC4, HDAC5, HDAC6, HDAC7, HDAC8, HDAC9, HGF, HIF1A, HNF4A, HPGDS, HRAS, HRH3,
HSD17B1, HSD17B8, HSP90AA1, HSP90AB1, HSPA4, HSPB1, HSPB2, HSPB3, HSPB6, HTR1A, HTR1B, HTR1D, HTR2C, HTR3A, HTR7, HTT, IAH1, IBTK, ID2, IFT140, IFT172, IFT20, IFT27, IFT43, IFT52,
IFT80, IFT88, IGF1, IGF1R, IKBKG, IL2, IL6, ILK, INPP5F, INS, INVS, IQCB1, IQCK, IRS1, ISG15, ITGAL, ITGAM, ITGB1, ITGB2, ITGB3, ITGB4, ITGB5, ITGB6, ITGB7, ITGB8,
ITGBL1, ITPK1, ITPKA, ITPKB, ITPKC, ITPR1, ITPR2, ITPR3, JUN, KCNQ1, KCNQ5, KCTD15, KEAP1, KIAA0319, KIAA0319L, KIDINS220, KIF17, KIF3A, KIF3B, KIF3C, KIFC1, KIN, KIRREL1, KIRREL2, KIRREL3,
KIT, KLKB1, KNG1, KRAS, KRT18, KRT8, KRT81, KRT83, KRT84, LACTB, LBR, LCP2, LIG3, LIMK1, LINGO2, LIPC, LPIN1, LPIN2, LPIN3, LPL, LRBA, LRP1B, LRRK2, MAP1B, MAP2K1,
MAP2K5, MAP2K7, MAP3K5, MAPK1, MAPK14, MAPK3, MAPK8, MAPK9, MARCKS, MARK2, MBOAT2, MBP, MC4R, MCF2, MCOLN1, MDFIC, MDM2, MEF2A, MEF2C, MEF2D, MKS1, MMP2, MMP9, MOB3C, MPZL2,
MRPL40, MRPS34, MSR1, MT2A, MTCH2, MTIF3, MTOR, MYBPC3, MYC, MYH6, MYL2, MYL3, MYL9, MYLK, MYO1B, MYO1D, MYOCD, MZF1, NAA50, NABP2, NCK1, NCOR1, NCS1, NEDD8, NEDD8-MDP1,
NEDD9, NEGR1, NEK8, NEK9, NF1, NFAT5, NFATC1, NFIB, NGEF, NGF, NHERF1, NHERF2, NIF3L1, NKX2-5, NLRP3, NOS1, NOS2, NOS3, NOTCH1, NOVA1, NPHP1, NPHP3, NPHP4, NPHS1, NPHS2,
NPPA, NPS, NR3C2, NR4A1, NR5A1, NRGN, NRXN3, NTRK1, NTS, NTSR1, NUDT3, NXPH4, OASL, OCLN, ODR4, OFD1, OPA3, OSBP, OSBP2, OSBPL6, P2RX7, P2RY1, P2RY14, PACS1, PAK4,
PAN3, PCDHA7, PCDHAC1, PCDHAC2, PCK1, PDE1A, PDE4A, PDK2, PDLIM3, PDLIM4, PDLIM5, PDXP, PDZK1, PECAM1, PENK, PFDN6, PGP, PHEX, PHKA2, PI3, PI4K2B, PI4KA, PI4KB, PIK3C2A, PIK3C2G,
PIK3C3, PIKFYVE, PITPNM1, PKD1, PKD1L1, PKD1L3, PKD1P1, PKD2, PKD2L1, PKD2L2, PKDREJ, PKHD1, PKM, PLAT, PLCB1, PLCB2, PLCB3, PLCB4, PLCD1, PLCD3, PLCD4, PLCE1, PLCG1, PLCG2, PLCH1,
PLCH2, PLCL1, PLCL2, PLCXD1, PLCZ1, PLD1, PLD2, PLEK, PLEKHA3, PLEKHA8, PLEKHG5, PLTP, PLXNA1, PLXNA2, PLXNA3, PLXNA4, PLXNB1, PLXNB2, PLXNB3, PLXNC1, PLXND1, PMEL, PNKD, PNLIP, POC5,
POMC, PPM1H, PPM1L, PPP1R12A, PPP1R15A, PRKAG2, PRKCA, PRKCB, PRKCD, PRKCE, PRKCG, PRKCH, PRKCSH, PRKCZ, PRKD2, PRKD3, PRKG1, PRR16, PRRT2, PSMA6, PTBP2, PTCH1, PTEN, PTGER2, PTGER4,
PTGS2, PTH, PTK2, PTK2B, PTPA, PTPN1, PTPN11, PTPRD, PTRH2, PXN, QPCTL, RAB11A, RAB11FIP1, RAB26, RAB4A, RAB5A, RAB6A, RAB6C, RAB8A, RABEP1, RAC2, RACK1, RAD23A, RAD23B, RAF1,
RALA, RALB, RAP1A, RAP1B, RAPGEF3, RAPGEF4, RASA4B, RASGRP1, RASSF5, RCAN1, REM1, REN, RGCC, RGL2, RHAG, RHO, RHOA, RHOB, RHOC, RIN1, RIPK1, RNPEP, ROBO1, RPA1, RPGRIP1L,
RPIA, RPL27A, RPS18, RPS27A, RPS6, RPS6KA1, RPS6KA2, RPS6KA3, RPTOR, RTKN, RTN4R, RUNX2, RXRB, RYR1, RYR2, SACM1L, SAE1, SAG, SARM1, SATB2, SCN2A, SCT, SDHC, SEC16B, SEC63,
SEPTIN9, SERPINA4, SGMS1, SGMS2, SH2B1, SH3TC1, SHC1, SHH, SIK1, SIRT1, SIRT2, SIRT3, SIRT4, SIRT5, SIRT6, SIRT7, SIX2, SKAP1, SKOR1, SLC25A37, SLC25A4, SLC2A1, SLC2A4, SLC31A1, SLC39A7,
SLC39A8, SLC5A5, SLC9A1, SMAD2, SMAD3, SNAI1, SNAI2, SNAP25, SNRPD2, SOAT2, SOD2, SOS1, SP7, SPATA6, SPHK1, SPHK2, SPRY2, SQSTM1, SRC, SRF, SSH1, SSH2, SSH3, SST, SSTR2,
SSTR3, SSTR5, STAB2, STAM, STAR, STARD13, STARD8, STAT1, STAT3, STAT6, STIM1, STK17B, SUV39H2, SV2A, SYK, TAGAP, TCAP, TCF7L2, TCIRG1, TEKT5, TFAP2A, TFAP2B, TFE3, TFEB, TFRC,
TGFB1, TGOLN2, TJP1, TLR4, TLR5, TMEM131, TMEM160, TMEM18, TMEM67, TMPRSS3, TNF, TNNI3, TNNI3K, TNNT2, TNRC6A, TNS1, TOP1, TP53, TPH1, TPM1, TRAF6, TRAPPC2, TRAPPC2B, TRH, TRIM14,
TRPA1, TRPC1, TRPC3, TRPC4, TRPC6, TRPM4, TRPM5, TRPM7, TRPV1, TRPV3, TRPV4, TRPV5, TRPV6, TSC1, TSC2, TTC21B, TTLL4, TTN, TUB, TUBGCP4, TWIST1, TXN, TXN2, TXNDC9, TYR,
UBB, UBBP4, UBC, UBD, UBL4A, UBL4B, UBL7, UBQLN1, UBQLN2, UBQLN3, UBQLN4, UBQLNL, UMOD, UNC13B, USP28, VAMP1, VAMP2, VANGL2, VAPA, VASP, VAV2, VCL, VEGFA, VEPH1, VWF,
WAS, WASF2, WDR3, WDTC1, WIPI2, WNT1, WNT5A, XIAP, XPO1, YAP1, YWHAB, YWHAQ, YWHAZ, ZC3H4, ZFAND4, ZFP64, ZNF148, ZNF267, ZNF304, ZNF354B, ZNF608, ZSCAN1, ZYX
